him-1 (Structural maintenance of chromosomes protein 1)
Caenorhabditis elegans, TFLink, small- and large-scale evidence

Targets (69):
akap-17A, atad-3, cct-8, cdc-48.1, cnk-1, coa-3, cpf-2, cpg-1, ctf-4, cul-4, cyc-2.1, cyn-1, cyp-43A1, dnj-28, dnj-9, dpm-3, eef-1G, eif-3.C, ekl-4, emb-1, fbxb-58, gst-27, his-3, hmg-6, hsp-60,
hsr-9, ifet-1, larp-1, lig-4, lin-53, mog-4, mrck-1, mtcu-2, nas-10, nhr-193, nra-2, nrde-2, pdhk-2, piit-1, prp-19, rpl-15, rpl-18A, rpl-3, rpl-35, rpl-7A, rps-12, rps-19, rps-20, rps-23, rps-3A,
rsr-1, sas-5, sec-61.G, serp-1.1, set-21, ska-3, srd-44, sre-23, sri-5, stn-2, supr-1, tasp-1, tpra-1, twk-45, twk-5, uggt-1, wip-1, wrt-3, wve-1
